GO term: fibroblast growth factor receptor signaling pathway
Species: Sus scrofa
Database: Gene Ontology annotations
Description: The series of molecular signals generated as a consequence of a fibroblast growth factor receptor binding to one of its physiological ligands.
Identifier: GO:0008543
Synonyms: FGF receptor signaling pathway; FGF receptor signalling pathway; FGFR signaling pathway; fibroblast growth factor receptor signalling pathway
Parent terms: is a cell surface receptor protein tyrosine kinase signaling pathway; part of cellular response to fibroblast growth factor stimulus
Child terms with annotated genes: fibroblast growth factor receptor apoptotic signaling pathway (1)
Aspect: biological process
Evidence codes: IBA biological aspect of ancestor; IEA electronic annotation; ISS sequence or structural similarity

Genes annotated directly (6):
- FGF1 (fibroblast growth factor 1): involved in, IBA; IEA; ISS
- FGF19 (fibroblast growth factor 19): involved in, IEA; IBA
- FGF3 (fibroblast growth factor 3): involved in, IBA; IEA
- FGFR1 (fibroblast growth factor receptor 1): involved in, IEA; IBA
- FGFR4 (fibroblast growth factor receptor 4): involved in, IEA; IBA
- RAB14 (RAB14, member RAS oncogene family): involved in, IEA; ISS

Genes annotated directly: involved in, IBA (18):
- FGF22 (fibroblast growth factor 22)
- FGF10 (fibroblast growth factor 10)
- CHURC1 (churchill domain containing 1)
- SHCBP1 (SHC binding and spindle associated 1)
- FGF5 (fibroblast growth factor 5)
- FRS3 (fibroblast growth factor receptor substrate 3)
- FGF6 (fibroblast growth factor 6)
- FGF20 (fibroblast growth factor 20)
- FGF23 (fibroblast growth factor 23)
- KL (klotho)
- FGF7 (fibroblast growth factor 7)
- FGF4 (fibroblast growth factor 4)
- FGF2 (fibroblast growth factor 2)
- FGF18 (fibroblast growth factor 18)
- FGF9 (fibroblast growth factor 9)
- A0A286ZJU7
- FGF17 (fibroblast growth factor 17)
- FGF16 (fibroblast growth factor 16)

Genes annotated directly: involved in, IEA (10):
FGFRL1, FLRT2, FGFR2, FGFR3, PTPN11, CHRD, FLRT3, FLRT1, TRIM71, IQGAP1
